Organism: Homo sapiens
Source: Harmonizome dataset DGIdb Drug Targets 2026
Set type: drug
Association: protein-drug associations by data aggregation and curation
Measurement: association by data aggregation

Genes (9):
- CACNA2D1 (calcium voltage-gated channel auxiliary subunit alpha2delta 1)
- CACNA1C (calcium voltage-gated channel subunit alpha1 C)
- SLC25A20 (solute carrier family 25 member 20)
- CACNA1F (calcium voltage-gated channel subunit alpha1 F)
- CACNA1D (calcium voltage-gated channel subunit alpha1 D)
- CACNA1S (calcium voltage-gated channel subunit alpha1 S)
- CYP2C9 (cytochrome P450 family 2 subfamily C member 9)
- CYP2C19 (cytochrome P450 family 2 subfamily C member 19)
- CYP3A4 (cytochrome P450 family 3 subfamily A member 4)

Set: ISRADIPINE
Link: https://dgidb.org/results?searchType=drug&searchTerms=ISRADIPINE
